negative regulation of nurse cell apoptotic process
Drosophila melanogaster, Gene Ontology annotations

Any process that stops, prevents, or reduces the frequency, rate or extent of nurse cell apoptotic process.

Identifier: GO:0045849
Synonyms: down regulation of nurse cell apoptosis; down-regulation of nurse cell apoptosis; downregulation of nurse cell apoptosis
Parent terms: is a regulation of nurse cell apoptotic process; is a negative regulation of apoptotic process involved in development; is a negative regulation of reproductive process
Regulates: negatively regulates nurse cell apoptotic process
Aspect: biological process
Evidence codes: IMP mutant phenotype

Genes annotated directly (2):
- Bruce (BIR repeat containing ubiquitin-conjugating enzyme): involved in, IMP PMID:20713604
- slmb (supernumerary limbs): involved in, IMP PMID:15857915
